Organism: Homo sapiens
Source: GenCC gene-disease validity submissions

Genes (1):
- CDK6 (cyclin dependent kinase 6): limited (unknown, Labcorp Genetics (formerly Invitae)) PMID:23918663

Disease: microcephaly 12, primary, autosomal recessive
Identifier: MONDO:0014484
